Organism: Drosophila melanogaster
Source: FlyBase gene groups

Members (2):
- CNPYb (Canopy b)
- sel (seele)

Gene group: Canopy co-chaperones (CNPY)
Identifier: FBgg0000724
Parent terms: subgroup of Chaperones and co-chaperones (CHPN)
